Gene list: Integral component of membrane (part 1 of 2)
Species: Homo sapiens
Database: Enrichr library Jensen COMPARTMENTS
Set type: proteins located in a subcellular compartment
Resource: http://compartments.jensenlab.org/

Genes (5169):
61E3, A4GALT, A4GNT, A5PLQ8, AADAC, AADACL2, AADACL4, ABCA1, ABCA10, ABCA12, ABCA13, ABCA2, ABCA3, ABCA4, ABCA5, ABCA6, ABCA7, ABCA8, ABCA9, ABCB1, ABCB10, ABCB11, ABCB4, ABCB5, ABCB6,
ABCB7, ABCB8, ABCB9, ABCC1, ABCC10, ABCC11, ABCC12, ABCC2, ABCC3, ABCC4, ABCC5, ABCC6, ABCC8, ABCC9, ABCD1, ABCD2, ABCD3, ABCD4, ABCF2, ABCG1, ABCG2, ABCG4, ABCG5, ABCG8, ABHD1,
ABHD12, ABHD13, ABHD14A, ABHD16A, ABHD2, ABHD3, ABHD6, ABTB3, ACBD3, ACBD5, ACE, ACE2, ACER1, ACER2, ACER3, ACKR1, ACKR2, ACKR3, ACKR4, ACKR5, ACP2, ACP3, ACP4, ACP5, ACSL1,
ACSL3, ACSL4, ACSL5, ACSL6, ACVR1, ACVR1B, ACVR1C, ACVR2A, ACVR2B, ACVRL1, ADAM10, ADAM11, ADAM12, ADAM15, ADAM17, ADAM18, ADAM19, ADAM2, ADAM20, ADAM21, ADAM22, ADAM23, ADAM28, ADAM29, ADAM30,
ADAM32, ADAM33, ADAM7, ADAM8, ADAM9, ADCK2, ADCK5, ADCY1, ADCY2, ADCY3, ADCY4, ADCY5, ADCY6, ADCY7, ADCY8, ADCY9, ADCYAP1R1, ADGRA1, ADGRA2, ADGRA3, ADGRB1, ADGRB2, ADGRB3, ADGRD1, ADGRD2,
ADGRE1, ADGRE2, ADGRE3, ADGRE5, ADGRF1, ADGRF2P, ADGRF3, ADGRF4, ADGRF5, ADGRG1, ADGRG2, ADGRG3, ADGRG4, ADGRG5, ADGRG6, ADGRG7, ADGRL1, ADGRL2, ADGRL3, ADGRL4, ADGRV1, ADIG, ADIPOR1, ADIPOR2, ADORA1,
ADORA2A, ADORA2B, ADORA3, ADRA1A, ADRA1B, ADRA1D, ADRA2A, ADRA2B, ADRA2C, ADRB1, ADRB2, ADRB3, ADRM1, ADTRP, AFG3L2, AGER, AGMO, AGPAT1, AGPAT2, AGPAT3, AGPAT4, AGPAT5, AGRN, AGTR1, AGTR2,
AGTRAP, AIFM2, AIG1, AJAP1, AKAP1, AKAP6, AKAP9, ALCAM, ALDH3A1, ALDH3A2, ALG1, ALG10, ALG10B, ALG11, ALG12, ALG14, ALG2, ALG3, ALG5, ALG6, ALG8, ALG9, ALK, ALOX5AP, ALPI,
ALPL, ALPP, AMFR, AMHR2, AMIGO1, AMIGO2, AMIGO3, AMN, AMOT, ANKAR, ANKH, ANKLE1, ANKLE2, ANKRD46, ANO1, ANO10, ANO2, ANO3, ANO4, ANO5, ANO6, ANO7, ANO8, ANO9, ANPEP,
ANTKMT, ANTXR1, ANTXR2, ANTXRL, AOC3, APCDD1, APCDD1L, APH1A, APH1B, APLNR, APLP1, APLP2, APMAP, APOLD1, APOM, APOO, APOOL, APP, APRG1, AQP1, AQP10, AQP11, AQP12A, AQP12B, AQP2,
AQP3, AQP4, AQP5, AQP6, AQP7, AQP8, AQP9, AREG, ARFGEF3, ARHGAP42, ARIH2OS, ARL6IP1, ARL6IP5, ARL6IP6, ARLN, ARMC10, ARMCX1, ARMCX2, ARMCX3, ARMCX4, ARMCX6, ARMH3, ARMH4, ARSH, ART1,
ART3, ARV1, ASAH2, ASGR1, ASGR2, ASIC1, ASIC2, ASIC3, ASIC4, ASIC5, ASPH, ASPHD1, ASPHD2, ASPNAT, ASPRV1, ASTN1, ASTN2, ATAD3A, ATF6, ATF6B, ATG9A, ATL1, ATL2, ATL3, ATP10A,
ATP10B, ATP10D, ATP11A, ATP11B, ATP11C, ATP12A, ATP13A1, ATP13A2, ATP13A3, ATP13A4, ATP13A5, ATP1A1, ATP1A2, ATP1A3, ATP1A4, ATP1B1, ATP1B2, ATP1B3, ATP1B4, ATP2A1, ATP2A2, ATP2A3, ATP2B1, ATP2B2, ATP2B3,
ATP2B4, ATP2C1, ATP2C2, ATP4A, ATP4B, ATP5MC1, ATP5MC2, ATP5MC3, ATP5MF, ATP5MJ, ATP5MK, ATP6AP1, ATP6AP1L, ATP6AP2, ATP6V0A1, ATP6V0A2, ATP6V0A4, ATP6V0B, ATP6V0C, ATP6V0E1, ATP6V0E2, ATP6V1A, ATP6V1B2, ATP7A, ATP7B,
ATP8A1, ATP8A2, ATP8B1, ATP8B2, ATP8B3, ATP8B4, ATP9A, ATP9B, ATPSCKMT, ATRAID, ATRN, ATRNL1, AUP1, AVL9, AVPR1A, AVPR1B, AVPR2, AWAT1, AWAT2, AXL, B3GALNT1, B3GALNT2, B3GALT1, B3GALT2, B3GALT4,
B3GALT5, B3GALT6, B3GAT1, B3GAT2, B3GAT3, B3GLCT, B3GNT1, B3GNT2, B3GNT3, B3GNT4, B3GNT5, B3GNT6, B3GNT7, B3GNT8, B3GNT9, B4GALNT1, B4GALNT2, B4GALNT3, B4GALNT4, B4GALT1, B4GALT2, B4GALT3, B4GALT4, B4GALT5, B4GALT6,
B4GALT7, BACE1, BACE2, BAK1, BAMBI, BAX, BCAM, BCAP29, BCAP31, BCL2, BCL2L1, BCL2L10, BCL2L13, BCS1L, BDKRB1, BDKRB2, BEAN1, BEST1, BEST2, BEST3, BEST4, BET1, BET1L, BFAR, BID,
BIK, BIRC2, BLCAP, BLTP1, BMP2, BMPR1A, BMPR1B, BMPR2, BNIP1, BNIP3, BNIP3L, BOC, BOK, BPI, BPNT2, BRI3, BRI3BP, BRICD5, BRS3, BSCL2, BSG, BSND, BST2, BTC, BTLA,
BTN1A1, BTN2A1, BTN2A2, BTN3A1, BTN3A2, BTN3A3, BTNL2, BTNL3, BTNL8, BTNL9, C10orf105, C11orf24, C11orf87, C14orf132, C14orf180, C16orf54, C17orf78, C19orf12, C19orf18, C19orf38, C1GALT1, C1GALT1C1, C1orf115, C1orf159, C1orf162,
C1orf185, C1orf210, C1QTNF1, C20orf141, C2CD2L, C3AR1, C3orf18, C3orf49, C3orf52, C3orf80, C3W5P5, C5, C5AR1, C5AR2, C5orf15, C6, C6ORF50, C6orf89, C7, C8A, C8B, C8G, C9, C9IZ59, C9JNC2,
C9orf57, CA12, CA14, CA9, CABP7, CACFD1, CACHD1, CACNA1A, CACNA1B, CACNA1C, CACNA1D, CACNA1E, CACNA1F, CACNA1G, CACNA1H, CACNA1I, CACNA1S, CACNA2D1, CACNA2D2, CACNA2D3, CACNA2D4, CACNB1, CACNB2, CACNB3, CACNB4,
CACNG1, CACNG2, CACNG3, CACNG4, CACNG5, CACNG6, CACNG7, CACNG8, CADM1, CADM2, CADM3, CADM4, CALCR, CALCRL, CALHM1, CALHM2, CALHM3, CALHM4, CALHM5, CALHM6, CALN1, CALR, CALY, CAMK2D, CAMLG,
CANT1, CANX, CAPRIN1, CARD19, CASD1, CASQ2, CASR, CATSPER1, CATSPER2, CATSPER3, CATSPER4, CATSPERB, CATSPERD, CATSPERE, CATSPERG, CATSPERQ, CAV1, CAV2, CBARP, CCDC107, CCDC136, CCDC167, CCDC180, CCDC47, CCDC51,
CCDC90B, CCKAR, CCKBR, CCPG1, CCR1, CCR10, CCR2, CCR3, CCR4, CCR5, CCR6, CCR7, CCR8, CCR9, CCRL2, CD101, CD14, CD151, CD163, CD163L1, CD164, CD164L2, CD180, CD19, CD1A,
CD1B, CD1C, CD1D, CD1E, CD2, CD200, CD200R1, CD200R1L, CD207, CD209, CD22, CD226, CD244, CD247, CD248, CD27, CD274, CD276, CD28, CD300A, CD300C, CD300E, CD300LB, CD300LD, CD300LF,
CD300LG, CD302, CD320, CD33, CD34, CD36, CD37, CD38, CD3D, CD3E, CD3G, CD4, CD40, CD40LG, CD44, CD46, CD47, CD48, CD5, CD52, CD53, CD55, CD58, CD6, CD63,
CD68, CD69, CD7, CD70, CD72, CD74, CD79A, CD79B, CD80, CD81, CD82, CD83, CD84, CD86, CD8A, CD8B, CD9, CD93, CD96, CD99, CD99L2, CDAN1, CDC50A, CDC50B, CDC50CP,
CDCP1, CDH1, CDH10, CDH11, CDH12, CDH15, CDH16, CDH17, CDH18, CDH19, CDH2, CDH20, CDH22, CDH23, CDH24, CDH26, CDH3, CDH4, CDH5, CDH6, CDH7, CDH8, CDH9, CDHR1, CDHR2,
CDHR3, CDHR4, CDHR5, CDIPT, CDKAL1, CDON, CDRT15L2, CDS1, CDS2, CEACAM1, CEACAM19, CEACAM21, CEACAM3, CEACAM4, CEACAM5, CEACAM6, CEACAM7, CEACAM8, CEBPZOS, CEL, CELSR1, CELSR2, CELSR3, CEMIP2, CEND1,
CEPT1, CERK, CERS1, CERS2, CERS3, CERS4, CERS5, CERS6, CFAP65, CFAP95, CFTR, CH25H, CHCHD3, CHCHD6, CHL1, CHODL, CHPF, CHPF2, CHPT1, CHRFAM7A, CHRM1, CHRM2, CHRM3, CHRM4, CHRM5,
CHRNA1, CHRNA10, CHRNA2, CHRNA3, CHRNA4, CHRNA5, CHRNA6, CHRNA7, CHRNA9, CHRNB1, CHRNB2, CHRNB3, CHRNB4, CHRND, CHRNE, CHRNG, CHST1, CHST10, CHST11, CHST12, CHST13, CHST14, CHST15, CHST2, CHST3,
CHST4, CHST5, CHST6, CHST7, CHST8, CHST9, CHSY1, CHSY3, CHUK, CIP2A, CISD1, CISD2, CKAP4, CKLF, CLCA1, CLCA2, CLCA4, CLCC1, CLCN1, CLCN2, CLCN3, CLCN4, CLCN5, CLCN6, CLCN7,
CLCNKA, CLCNKB, CLDN1, CLDN10, CLDN11, CLDN12, CLDN14, CLDN15, CLDN16, CLDN17, CLDN18, CLDN19, CLDN2, CLDN20, CLDN22, CLDN23, CLDN24, CLDN25, CLDN3, CLDN4, CLDN5, CLDN6, CLDN7, CLDN8, CLDN9,
CLDND1, CLDND2, CLEC10A, CLEC12A, CLEC12B, CLEC14A, CLEC17A, CLEC1A, CLEC1B, CLEC2A, CLEC2B, CLEC2D, CLEC2L, CLEC4A, CLEC4C, CLEC4D, CLEC4E, CLEC4F, CLEC4G, CLEC4M, CLEC5A, CLEC6A, CLEC7A, CLEC9A, CLECL1,
CLGN, CLIC1, CLIC2, CLIC3, CLIC4, CLIC5, CLIC6, CLMN, CLMP, CLN3, CLN5, CLN6, CLN8, CLPTM1, CLPTM1L, CLRN1, CLRN2, CLRN3, CLSTN1, CLSTN2, CLSTN3, CLTRN, CMKLR1, CMKLR2, CMTM1,
CMTM2, CMTM3, CMTM4, CMTM5, CMTM6, CMTM7, CMTM8, CMTR2, CNEP1R1, CNGA1, CNGA2, CNGA3, CNGA4, CNGB1, CNGB3, CNIH1, CNIH2, CNIH3, CNIH4, CNMD, CNNM1, CNNM2, CNNM3, CNNM4, CNPPD1,
CNPY2, CNR1, CNR2, CNST, CNTFR, CNTN2, CNTNAP1, CNTNAP2, CNTNAP3, CNTNAP3B, CNTNAP4, CNTNAP5, COA1, COA3, COL13A1, COL15A1, COL17A1, COL23A1, COL25A1, COLCA1, COLEC12, COMT, COMTD1, COQ2, COQ8A,
COQ8B, CORIN, CORO7, CORO7-PAM16, COX10, COX11, COX14, COX15, COX16, COX18, COX20, COX6C, COX7A1, COX7B, COX7B2, COX7C, COX8A, COX8C, CPD, CPLANE1, CPT1A, CPT1B, CPT1C, CR1, CR2,
CRB1, CRB2, CRB3, CREB3, CREB3L1, CREB3L2, CREB3L3, CREB3L4, CRELD1, CRHR1, CRHR2, CRIM1, CRLF2, CRLS1, CRTAM, CSF1, CSF1R, CSF2RA, CSF2RB, CSF3R, CSGALNACT1, CSGALNACT2, CSMD1, CSMD2, CSMD3,
CSPG4, CSPG5, CT83, CTAGE1, CTAGE4, CTAGE8, CTAGE9, CTDNEP1, CTLA4, CTNS, CTTN, CTXN1, CTXN2, CTXN3, CUX1, CUZD1, CWH43, CX3CL1, CX3CR1, CXADR, CXCL16, CXCR1, CXCR2, CXCR3, CXCR4,
CXCR5, CXCR6, CXorf66, CYB561, CYB561A3, CYB561D1, CYB561D2, CYB5A, CYB5B, CYB5R1, CYBA, CYBB, CYBC1, CYBRD1, CYC1, CYP20A1, CYP26C1, CYP2U1, CYP3A4, CYP46A1, CYP4F11, CYP4F12, CYP4F3, CYP4V2, CYP4X1,
CYP4Z1, CYP51A1, CYP8B1, CYSLTR1, CYSLTR2, CYSTM1, CYYR1, DAD1, DAG1, DAGLA, DAGLB, DBH, DCAF17, DCBLD1, DCBLD2, DCC, DCHS1, DCHS2, DCLK1, DCST1, DCST2, DCSTAMP, DCT, DDOST, DDR1,
DDR2, DEGS1, DEGS2, DEMA1, DENND5B, DERL1, DERL2, DERL3, DGAT1, DGAT2, DGAT2L6, DGCR2, DGKE, DHCR24, DHCR7, DHODH, DHRS3, DHRS7B, DHRS9, DIABLO, DIO1, DIO2, DIO3, DIPK1A, DIPK1B,
DIPK1C, DISP1, DISP2, DISP3, DLG3, DLG4, DLK1, DLK2, DLL1, DLL3, DLL4, DMAC1, DMPK, DNAJB12, DNAJB14, DNAJC1, DNAJC14, DNAJC15, DNAJC16, DNAJC18, DNAJC19, DNAJC22, DNAJC25, DNAJC4, DNER,
DOLK, DOLPP1, DPAGT1, DPM2, DPM3, DPP10, DPP4, DPP6, DPY19L1, DPY19L2, DPY19L3, DPY19L4, DRAM1, DRAM2, DRD1, DRD2, DRD3, DRD4, DRD5, DSC1, DSC2, DSC3, DSCAM, DSCAML1, DSE,
DSEL, DSG1, DSG2, DSG3, DSG4, DST, DUOX1, DUOX2, DUOXA1, DUOXA2, DYNAP, DYSF, E9PJC4, EBAG9, EBP, EBPL, ECE1, ECEL1, ECSCR, EDA, EDA2R, EDAR, EDEM1, EDNRA, EDNRB,
EFNA1, EFNA3, EFNA4, EFNB1, EFNB2, EFNB3, EGF, EGFR, EI24, EIF2AK3, ELAPOR1, ELAPOR2, ELFN1, ELFN2, ELOA, ELOA2, ELOA3BP, ELOA3DP, ELOA3P, ELOVL1, ELOVL2, ELOVL3, ELOVL4, ELOVL5, ELOVL6,
ELOVL7, EMB, EMC1, EMC10, EMC2, EMC3, EMC4, EMC6, EMC7, EMC8, EMC9, EMCN, EMD, EMP1, EMP2, EMP3, ENG, ENPEP, ENPP1, ENPP2, ENPP3, ENPP4, ENPP5, ENPP7, ENTPD1,
ENTPD2, ENTPD3, ENTPD4, ENTPD6, ENTPD7, ENTPD8, ENTREP1, ENTREP2, ENTREP3, EPCAM, EPGN, EPHA1, EPHA10, EPHA2, EPHA3, EPHA4, EPHA5, EPHA6, EPHA7, EPHA8, EPHB1, EPHB2, EPHB3, EPHB4, EPHB6,
EPHX1, EPHX4, EPOR, EPS8, EQTN, ERAP1, ERAP2, ERBB2, ERBB3, ERBB4, EREG, ERG28, ERGIC1, ERGIC2, ERGIC3, ERLIN1, ERLIN2, ERLN, ERMAP, ERMARD, ERMP1, ERN1, ERN2, ERVFRD-1, ERVMER34-1,
ERVV-1, ERVV-2, ERVW-1, ESAM, ESR1, ESYT1, ESYT2, ESYT3, ETFDH, EVA1A, EVA1B, EVA1C, EVC, EVC2, EVI2A, EVI2B, EXT1, EXT2, EXTL1, EXTL2, EXTL3, F11R, F2R, F2RL1, F2RL2,
F2RL3, F3, F5H6K3, F5H8K0, FA2H, FAABTP, FAAH, FAAH2, FADS1, FADS2, FADS3, FADS6, FAIM2, FAM151A, FAM156A, FAM156B, FAM162A, FAM162B, FAM163A, FAM163B, FAM168B, FAM171A1, FAM171A2, FAM171B, FAM174A,
FAM174B, FAM174C, FAM180B, FAM187A, FAM187B, FAM194C, FAM209A, FAM209B, FAM20B, FAM234A, FAM234B, FAM241A, FAM241B, FAM74A1, FAM74A3, FAM74A4, FAM8A1, FAP, FAR1, FAR2, FAS, FASLG, FAT1, FAT2, FAT3,
FAT4, FATE1, FAXC, FAXDC2, FCAMR, FCAR, FCER1A, FCER1G, FCER2, FCGR1A, FCGR1BP, FCGR2A, FCGR2B, FCGR3A, FCGRT, FCMR, FCRL1, FCRL2, FCRL3, FCRL4, FCRL5, FCRL6, FDFT1, FER1L6, FFAR1,
FFAR2, FFAR3, FFAR4, FGFR1, FGFR2, FGFR3, FGFR4, FGFRL1, FIBCD1, FICD, FIMP1, FIS1, FITM1, FITM2, FKBP11, FKBP1B, FKBP8, FKRP, FKTN, FLNB, FLOT1, FLRT1, FLRT2, FLRT3, FLT1,
FLT3, FLT3LG, FLT4, FLVCR1, FLVCR2, FMO1, FMO2, FMO3, FMO4, FMO5, FMO6P, FMR1NB, FNDC10, FNDC3A, FNDC3B, FNDC4, FNDC5, FNDC9, FOCAD, FOLH1, FOLR1, FOXRED1, FPR1, FPR2, FPR3,
FRAS1, FREM1, FREM2, FREM3, FRMD3, FRMD5, FRRS1, FRRS1L, FRS2, FRZB, FSHR, FUNDC1, FUNDC2, FURIN, FUT1, FUT2, FUT3, FUT4, FUT5, FUT6, FUT7, FUT8, FUT9, FXYD1, FXYD2,
FXYD3, FXYD4, FXYD5, FXYD6, FXYD7, FYCO1, FZD1, FZD10, FZD2, FZD3, FZD4, FZD5, FZD6, FZD7, FZD8, FZD9, G6PC1, G6PC2, G6PC3, GABBR1, GABBR2, GABRA1, GABRA2, GABRA3, GABRA4,
GABRA5, GABRA6, GABRB1, GABRB2, GABRB3, GABRD, GABRE, GABRG1, GABRG2, GABRG3, GABRP, GABRQ, GABRR1, GABRR2, GABRR3, GAL3ST1, GAL3ST2, GAL3ST3, GAL3ST4, GALNT1, GALNT10, GALNT11, GALNT12, GALNT13, GALNT14,
GALNT15, GALNT16, GALNT17, GALNT18, GALNT2, GALNT3, GALNT4, GALNT5, GALNT6, GALNT7, GALNT8, GALNT9, GALNTL5, GALNTL6, GALR1, GALR2, GALR3, GAPT, GAS1, GASK1B, GBA2, GBGT1, GCGR, GCNT1, GCNT2,
GCNT2P1, GCNT3, GCNT4, GCNT7, GDAP1, GDE1, GDPD1, GDPD2, GDPD3, GDPD4, GDPD5, GET1, GFRAL, GGCX, GGT1, GGT5, GGT6, GGT7, GHITM, GHR, GHRHR, GHSR, GIMAP1, GIMAP2, GIMAP5,
GINM1, GIPR, GJA1, GJA10, GJA3, GJA4, GJA5, GJA8, GJA9, GJB1, GJB2, GJB3, GJB4, GJB5, GJB6, GJB7, GJC1, GJC2, GJC3, GJD2, GJD3, GJD4, GJE1, GLCE, GLDN,
GLG1, GLIPR1, GLIPR1L2, GLMP, GLP1R, GLP2R, GLRA1, GLRA2, GLRA3, GLRA4, GLRB, GLT6D1, GLT8D1, GLT8D2, GM2A, GNPTAB, GNRHR, GNRHR2, GOLGA5, GOLGB1, GOLIM4, GOLM1, GOLM2, GOLT1A, GOLT1B,
GOSR1, GOSR2, GP1BA, GP1BB, GP5, GP6, GP9, GPA33, GPAA1, GPAM, GPAT2, GPAT3, GPAT4, GPBAR1, GPC1, GPC3, GPC4, GPC5, GPC6, GPER1, GPHRB, GPM6A, GPM6B, GPNMB, GPR101,
GPR107, GPR108, GPR119, GPR12, GPR132, GPR135, GPR137, GPR137B, GPR137C, GPR139, GPR141, GPR142, GPR143, GPR146, GPR148, GPR149, GPR15, GPR150, GPR151, GPR152, GPR153, GPR155, GPR156, GPR157, GPR158,
GPR160, GPR161, GPR162, GPR17, GPR171, GPR173, GPR174, GPR176, GPR179, GPR18, GPR180, GPR183, GPR19, GPR20, GPR21, GPR22, GPR25, GPR26, GPR27, GPR3, GPR31, GPR32, GPR34, GPR35, GPR37,
GPR37L1, GPR39, GPR4, GPR42, GPR45, GPR50, GPR52, GPR55, GPR6, GPR61, GPR62, GPR63, GPR65, GPR68, GPR75, GPR78, GPR82, GPR83, GPR84, GPR85, GPR87, GPR88, GPRC5A, GPRC5B, GPRC5C,
GPRC5D, GPRC6A, GPX8, GRAMD1A, GRAMD1B, GRAMD1C, GRAMD2A, GRAMD4, GREB1, GREB1L, GRIA1, GRIA2, GRIA3, GRIA4, GRID1, GRID2, GRIK1, GRIK2, GRIK3, GRIK4, GRIK5, GRIN1, GRIN2A, GRIN2B, GRIN2C,
GRIN2D, GRIN3A, GRIN3B, GRINA, GRM1, GRM2, GRM3, GRM4, GRM5, GRM6, GRM7, GRM8, GRPR, GSG1, GSG1L, GSG1L2, GTSCR1, GUCY2C, GUCY2D, GUCY2F, GXYLT1, GXYLT2, GYPA, GYPB, GYPC,
GYPE, H3BPX4, HACD1, HACD2, HACD3, HACD4, HACL2, HAS1, HAS2, HAS3, HAVCR1, HAVCR2, HBEGF, HCAR1, HCAR2, HCAR3, HCN1, HCN2, HCN3, HCN4, HCRTR1, HCRTR2, HCST, HECTD4, HEG1,
HEPACAM, HEPACAM2, HEPH, HEPHL1, HERPUD1, HERPUD2, HFE, HGSNAT, HHAT, HHATL, HHIP, HHLA2, HIGD1A, HIGD1B, HIGD1C, HIGD2A, HIGD2B, HILPDA, HJV, HLA-A, HLA-B, HLA-C, HLA-DMA, HLA-DMB, HLA-DOA,
HLA-DOB, HLA-DPA1, HLA-DPB1, HLA-DQA2, HLA-DRA, HLA-DRB1, HLA-DRB5, HLA-E, HLA-F, HLA-G, HM13, HMGCR, HNRNPM, HPN, HPS1, HRCT1, HRH1, HRH2, HRH3, HRH4, HRK, HS2ST1, HS3ST1, HS3ST2, HS3ST3A1,
HS3ST3B1, HS3ST4, HS3ST5, HS3ST6, HS6ST1, HS6ST2, HS6ST3, HSD11B1, HSD17B12, HSD17B2, HSD17B7, HSD3B1, HSD3B2, HSD3B7, HSPA2, HSPA5, HSPD1, HTR1A, HTR1B, HTR1D, HTR1E, HTR1F, HTR2A, HTR2B, HTR2C,
HTR3A, HTR3B, HTR3C, HTR3D, HTR3E, HTR4, HTR5A, HTR6, HTR7, HTRA2, HVCN1, HYAL4, ICAM1, ICAM2, ICAM3, ICAM4, ICAM5, ICMT, ICOS, ICOSLG, IER3, IER3IP1, IFI27, IFI27L1, IFI27L2,
IFI6, IFITM1, IFITM10, IFITM2, IFITM3, IFITM5, IFNAR1, IFNAR2, IFNGR1, IFNGR2, IFNL1, IFNLR1, IGDCC3, IGDCC4, IGF1R, IGF2R, IGFLR1, IGSF1, IGSF11, IGSF23, IGSF3, IGSF5, IGSF6, IGSF8, IGSF9,
IGSF9B, IKBIP, IKBKB, IL10RA, IL10RB, IL11RA, IL12RB1, IL12RB2, IL13RA1, IL13RA2, IL15, IL15RA, IL17RA, IL17RB, IL17RC, IL17RD, IL17RE, IL17REL, IL18R1, IL18RAP, IL1R1, IL1R2, IL1RAP, IL1RAPL1, IL1RAPL2,
IL20RA, IL20RB, IL21R, IL22RA1, IL22RA2, IL23R, IL27RA, IL2RA, IL2RB, IL2RG, IL31RA, IL33R, IL36R, IL3RA, IL4R, IL5RA, IL6, IL6R, IL6ST, IL7R, IL9R, ILDR1, ILDR2, IMMP2L, IMMT,
IMPG2, INAFM1, INPP5B, INSIG1, INSIG2, INSR, INSRR, INTS1, INTS2, INTS5, IRAG1, IRAG2, IRAK1, IRS1, ISLR2, ITFG1, ITGA1, ITGA10, ITGA11, ITGA2, ITGA2B, ITGA3, ITGA4, ITGA5, ITGA6,
ITGA7, ITGA8, ITGA9, ITGAD, ITGAE, ITGAL, ITGAM, ITGAV, ITGAX, ITGB1, ITGB2, ITGB3, ITGB4, ITGB5, ITGB6, ITGB7, ITGB8, ITM2A, ITM2B, ITM2C, ITPR1, ITPR2, ITPR3, ITPRIPL1, ITPRIPL2,
IYD, IZUMO1, IZUMO2, IZUMO3, JAG1, JAG2, JAGN1, JAM2, JAM3, JAML, JKAMP, JPH1, JPH2, JPH3, JPH4, JTB, KASH5, KCNA1, KCNA10, KCNA2, KCNA3, KCNA4, KCNA5, KCNA6, KCNA7,
KCNAB1, KCNAB2, KCNAB3, KCNB1, KCNB2, KCNC1, KCNC2, KCNC3, KCNC4, KCND1, KCND2, KCND3, KCNE1, KCNE2, KCNE3, KCNE4, KCNE5, KCNF1, KCNG1, KCNG2, KCNG3, KCNG4, KCNH1, KCNH2, KCNH3,
KCNH4, KCNH5, KCNH6, KCNH7, KCNH8, KCNIP1, KCNIP2, KCNIP3, KCNIP4, KCNJ1, KCNJ10, KCNJ11, KCNJ12, KCNJ13, KCNJ14, KCNJ15, KCNJ16, KCNJ2, KCNJ3, KCNJ4, KCNJ5, KCNJ6, KCNJ8, KCNJ9, KCNK1,
KCNK10, KCNK12, KCNK13, KCNK15, KCNK16, KCNK17, KCNK18, KCNK2, KCNK3, KCNK4, KCNK5, KCNK6, KCNK7, KCNK9, KCNMA1, KCNMB1, KCNMB2, KCNMB3, KCNMB4, KCNN2, KCNN3, KCNN4, KCNQ1, KCNQ2, KCNQ3,
KCNQ4, KCNQ5, KCNS1, KCNS2, KCNS3, KCNT1, KCNT2, KCNU1, KCNV1, KCNV2, KDELR1, KDELR2, KDELR3, KDR, KDSR, KEL, KHDC1, KIAA0319, KIAA0319L, KIAA1549, KIAA1549L, KIAA2013, KIDINS220, KIR2DL1, KIR2DL2,
KIR2DL3, KIR2DL4, KIR3DL1, KIR3DL2, KIR3DL3, KIRREL1, KIRREL2, KIRREL3, KISS1R, KIT, KITLG, KL, KLB, KLHDC7A, KLRB1, KLRC1, KLRC2, KLRC3, KLRC4, KLRD1, KLRF1, KLRF2, KLRG1, KLRG2, KLRK1,
KMO, KNCN, KREMEN1, KREMEN2, KRT10-AS1, KRTCAP2, KRTCAP3, KTN1, L1CAM, L2HGDH, LAG3, LAIR1, LAMP1, LAMP2, LAMP3, LAMP5, LANCL1, LAPTM4A, LAPTM4B, LAPTM5, LARGE1, LARGE2, LAT, LAT2, LAX1,
LAYN, LBR, LCLAT1, LCT, LCTL, LDAF1, LDLR, LDLRAD1, LDLRAD2, LDLRAD3, LDLRAD4, LEMD1, LEMD2, LEMD3, LEPR, LEPROT, LEPROTL1, LETM1, LETM2, LETMD1, LFNG, LGR4, LGR5, LGR6, LHCGR,
LHFPL1, LHFPL2, LHFPL3, LHFPL4, LHFPL5, LHFPL6, LHFPL7, LIFR, LILRA1, LILRA2, LILRA4, LILRA5, LILRA6, LILRB1, LILRB2, LILRB3, LILRB4, LILRB5, LIM2, LIME1, LINC00862, LINC02903, LINC02905, LINC02912, LINGO1,
LINGO2, LINGO3, LINGO4, LMAN1, LMAN1L, LMAN2, LMAN2L, LMBR1, LMBR1L, LMBRD1, LMBRD2, LMF1, LMF2, LMTK1, LMTK2, LMTK3, LNPEP, LNPK, LOC100130348, LOC100132247, LOC100288814, LOC100507003, LOC100507203, LOC100507341, LOC100996504,
LOC101060101, LOC147670, LOC388849, LOC440335, LOC619207, LOC646862, LOC728888, LPAR1, LPAR2, LPAR3, LPAR4, LPAR5, LPAR6, LPCAT1, LPCAT2, LPCAT3, LPCAT4, LPGAT1, LRAT, LRBA, LRFN1, LRFN2, LRFN3, LRFN4, LRFN5,
LRIG1, LRIG2, LRIG3, LRIT1, LRIT2, LRIT3, LRP1, LRP10, LRP11, LRP12, LRP1B, LRP2, LRP3, LRP4, LRP5, LRP6, LRP8, LRRC15, LRRC19, LRRC24, LRRC25, LRRC26, LRRC3, LRRC32, LRRC37A,
LRRC37A2, LRRC37A3, LRRC37B, LRRC38, LRRC3B, LRRC3C, LRRC4, LRRC4B, LRRC4C, LRRC52, LRRC53, LRRC55, LRRC59, LRRC66, LRRC70, LRRC8A, LRRC8B, LRRC8C, LRRC8D, LRRC8E, LRRN1, LRRN2, LRRN3, LRRN4, LRRN4CL,
LRRTM1, LRRTM2, LRRTM3, LRRTM4, LRTM1, LRTM2, LRTOMT, LSMEM1, LSMEM2, LSR, LTAP1, LTB, LTB4R, LTB4R2, LTBR, LTC4S, LTK, LVRN, LY6E, LY6G6F, LY75, LY9, LY96, LYN, LYPD3,
LYSET, LYSMD3, LYSMD4, LYVE1, M1AP, M6PR, MACO1, MADCAM1, MADD, MAEA, MAG, MAGT1, MAJIN, MAL, MALL, MALRD1, MAMDC4, MAN1A1, MAN1A2, MAN1B1, MAN1C1, MAN2A1, MAN2A2, MANBAL, MANEA,
MANEAL, MANSC1, MANSC4, MAOA, MAOB, MARCHF1, MARCHF11, MARCHF2, MARCHF3, MARCHF4, MARCHF5, MARCHF6, MARCHF8, MARCHF9, MARCO, MARVELD1, MARVELD2, MARVELD3, MAS1, MAS1L, MAVS, MBOAT1, MBOAT2, MBOAT4, MBOAT7,
MBTPS1, MBTPS2, MC1R, MC2R, MC3R, MC4R, MC5R, MCAM, MCEMP1, MCHR1, MCHR2, MCL1, MCOLN1, MCOLN2, MCOLN3, MCTP1, MCTP2, MCU, MCUB, MCUR1, MEGF10, MEGF11, MEGF8, MEGF9, MELTF,
MEP1A, MEP1B, MERTK, MEST, MET, METTL23, METTL25B, MFAP3, MFAP3L, MFF, MFN1, MFN2, MFNG, MFRP, MFSD1, MFSD11, MFSD12, MFSD2A, MFSD2B, MFSD6, MFSD6L, MFSD8, MGAM, MGARP, MGAT1,
MGAT2, MGAT3, MGAT4A, MGAT4B, MGAT4C, MGAT5, MGAT5B, MGST1, MGST2, MGST3, MIA2, MIA3, MICB, MICOS10, MICOS13, MICU1, MICU2, MICU3, MIEF1, MIEF2, MIGA1, MIGA2, MIMS1, MIMS2, MINAR1,
MINAR2, MIP, MISO1, MLANA, MLC1, MLEC, MLNR, MMD, MMD2, MME, MMEL1, MMGT1, MMP14, MMP15, MMP16, MMP17, MMP23B, MMP24, MMP25, MOG, MOGAT1, MOGAT2, MOGAT3, MOGS, MOSPD1,
MOSPD2, MOSPD3, MOXD1, MPC1, MPC2, MPDU1, MPEG1, MPIG6B, MPL, MPP1, MPP2, MPP3, MPPE1, MPV17, MPV17L, MPV17L2, MPZ, MPZL1, MPZL2, MPZL3, MR1, MRAP, MRAP2, MRC1, MRC2,
MRGPRD, MRGPRE, MRGPRF, MRGPRG, MRGPRX1, MRGPRX2, MRGPRX3, MRGPRX4, MROH7, MRS2, MS4A1, MS4A10, MS4A12, MS4A13, MS4A14, MS4A15, MS4A18, MS4A2, MS4A3, MS4A4A, MS4A4E, MS4A5, MS4A6A, MS4A6E, MS4A7,
MS4A8, MSLNL, MSMO1, MSR1, MST1R, MT-ATP6, MT-ATP8, MT-CO1, MT-CO2, MT-CO3, MT-CYB, MT-ND1, MT-ND2, MT-ND3, MT-ND4, MT-ND4L, MT-ND5, MT-ND6, MTARC1, MTCH1, MTCH2, MTCL3, MTDH, MTFP1, MTNAP1,
MTNR1A, MTNR1B, MTX1, MUC1, MUC12, MUC13, MUC15, MUC16, MUC17, MUC21, MUC22, MUC3A, MUC4, MUL1, MUSK, MXRA7, MXRA8, MYADM, MYADML2, MYMK, MYO9A, MYOF, MYORG, MYRF, MYRFL,
NAALAD2, NAALADL1, NAALADL2, NAGPA, NALCN, NALF1, NALF2, NAT14, NAT8, NCAM1, NCAM2, NCEH1, NCF1, NCF2, NCF4, NCKAP1, NCKAP1L, NCLN, NCMAP, NCR1, NCR2, NCR3, NCR3LG1, NCSTN, NDC1,
NDFIP1, NDFIP2, NDST1, NDST2, NDST3, NDST4, NDUFA1, NDUFA11, NDUFA13, NDUFA3, NDUFAF6, NDUFB1, NDUFB11, NDUFB3, NDUFB4, NDUFB5, NDUFB6, NDUFB8, NDUFC1, NDUFC2, NDUFC2-KCTD14, NECTIN1, NECTIN2, NECTIN3, NECTIN4,
NEMP1, NEMP2, NEO1, NETO1, NETO2, NEU3, NFAM1, NFASC, NFE2L1, NFXL1, NGFR, NINJ1, NINJ2, NIPA1, NIPA2, NIPAL1, NIPAL2, NIPAL3, NIPAL4, NIPSNAP2, NKAIN1, NKAIN2, NKAIN3, NKAIN4, NKG7,
NKPD1, NLGN1, NLGN2, NLGN3, NLGN4X, NLGN4Y, NMBR, NMUR1, NMUR2, NNT, NOC4L, NOMO1, NOMO2, NOMO3, NOTCH1, NOTCH2, NOTCH3, NOTCH4, NOX1, NOX3, NOX4, NOX5, NOXA1, NOXO1, NPBWR1
